Set: oxalate transmembrane transporter activity
Species: Homo sapiens
Database: Harmonizome dataset GO Molecular Function Annotations 2025
Description: Catalysis of the transfer of oxalate from one side of the membrane to the other. Oxalate, or ethanedioic acid, occurs in many plants and is highly toxic to animals. (Gene Ontology, GO_0019531)
Link: http://amigo.geneontology.org/amigo/term/GO:0019531
Set type: molecular function
Association: gene-molecular function associations from curated gene annotations
Measurement: association by literature curation

Genes (9):
SLC26A7 SLC26A4 SLC26A8 SLC26A9 SLC26A1 SLC26A5 SLC26A3 SLC26A6 SLC26A2
